GO term: serotonin biosynthetic process
Species: Xenopus tropicalis
Database: Gene Ontology annotations
Description: The chemical reactions and pathways resulting in the formation of serotonin (5-hydroxytryptamine), a monoamine neurotransmitter occurring in the peripheral and central nervous systems, also having hormonal properties.
Identifier: GO:0042427
Synonyms: serotonin anabolism; serotonin biosynthesis; serotonin formation; serotonin synthesis
Parent terms: is a serotonin metabolic process; is a indole-containing compound biosynthetic process; is a phenol-containing compound biosynthetic process; is a primary amino compound biosynthetic process
Aspect: biological process
Evidence codes: IBA biological aspect of ancestor; IEA electronic annotation

Genes annotated directly (2):
- tph2 (tryptophan hydroxylase 2): acts upstream of or within, IEA
- ddc (dopa decarboxylase): involved in, IBA
